# 8-hydroxy-2'-deoxyguanosine DNA binding

Organism: Homo sapiens
Source: Gene Ontology annotations
Aspect: molecular function
Evidence codes: IDA direct assay

Binding to 8-hydroxy-2'-deoxyguanosine an oxidized purine residue found in damaged DNA.

Genes annotated directly (3):
- WRN (WRN RecQ like helicase): enables, IDA (occurs in chromosome, telomeric region; has input 8-hydroxy-2'-deoxyguanosine; part of telomeric D-loop disassembly) PMID:19734539
- BLM (BLM RecQ like helicase): enables, IDA (occurs in chromosome, telomeric region; has input 8-hydroxy-2'-deoxyguanosine; part of telomeric D-loop disassembly) PMID:19734539
- POT1 (protection of telomeres 1): enables, IDA (occurs in chromosome, telomeric region; has input 8-hydroxy-2'-deoxyguanosine) PMID:19734539

Identifier: GO:1905773
Parent terms: is a oxidized purine DNA binding
